Organism: Homo sapiens
Source: DSigDB
Evidence: approved drug, PubChem bioassay activity

Targets (9):
- RGS7 (regulator of G protein signaling 7): EC50_MICROM 1.24 uM
- GMNN (geminin DNA replication inhibitor): Potency 2.5464 uM
- RGS4 (regulator of G protein signaling 4): EC50_MICROM 1.57 uM
- RGS19 (regulator of G protein signaling 19): EC50_MICROM 4.09 uM
- RGS16 (regulator of G protein signaling 16): EC50_MICROM 1.85 uM
- NFE2L2 (NFE2 like bZIP transcription factor 2): Potency 10.3225 uM
- GNAO1 (G protein subunit alpha o1)
- RGS8 (regulator of G protein signaling 8)
- TDP1 (tyrosyl-DNA phosphodiesterase 1): Potency 14.581 uM

Compound: Deferoxamine mesylate
